Compound: Src kinase inhibitor I
Species: Homo sapiens
Database: Probes & Drugs

Targets (5):
- SRC (SRC proto-oncogene, non-receptor tyrosine kinase): biochemical pActivity 6.75
- EPHB2 (EPH receptor B2): biochemical pActivity 4.15
- KSR2 (kinase suppressor of ras 2): biochemical pActivity 6.22
- EGFR (epidermal growth factor receptor): biochemical pActivity 6.43
- RIPK2 (receptor interacting serine/threonine kinase 2): inhibitor; biochemical pActivity 7.59
